regulation of interleukin-1 beta production
Macaca mulatta, Gene Ontology annotations

Any process that modulates the frequency, rate, or extent of interleukin-1 beta production.

Identifier: GO:0032651
Synonyms: regulation of IL-1 beta production
Parent terms: is a regulation of interleukin-1 production
Regulates: regulates interleukin-1 beta production
Child terms with annotated genes: negative regulation of interleukin-1 beta production (19); positive regulation of interleukin-1 beta production (42)
Aspect: biological process
Evidence codes: IEA electronic annotation; ISS sequence or structural similarity

Genes annotated directly (1):
- F2R (coagulation factor II thrombin receptor): involved in, ISS

Genes annotated directly: involved in, IEA (9):
- MEFV (MEFV innate immunity regulator, pyrin)
- CCR7 (C-C motif chemokine receptor 7)
- NLRP2 (NLR family pyrin domain containing 2)
- ARG2 (arginase 2)
- CARD18 (caspase recruitment domain family member 18)
- FOXP1 (forkhead box P1)
- LOC706568 (caspase-1)
- CARD16 (caspase recruitment domain family member 16)
- PYDC2 (pyrin domain containing 2)

Further genes annotated to more specific terms (56):
AGER, AIM2, APOA1, APP, ARRB2, AZU1, CASP8, CCL3, CD33, CD36, CLEC7A, CPTP, EGR1, ELF4, F2RL1, FFAR1, FFAR4, FZD5, GHSR, GSDMD, GSTP1, HK1, HSPB1, IFI16, IGF1,
IL6, INAVA, ISL1, JAK2, LILRA5, LPL, MALT1, MYD88, NLRC4, NLRP1, NLRP3, NLRP7, NOD2, ORM1, P2RX7, PANX1, PML, PYCARD, RIPK2, SERPINB1, STAT3, TLR4, TLR6, TLR8, TNF,
TNFAIP3, TREM2, TRIM16, USP50, WNT5A, ZC3H12A
